GO term: CatSper complex
Species: Bos taurus
Database: Gene Ontology annotations
Description: A sperm-specific voltage-gated calcium channel that controls the intracellular calcium ion concentration and, thereby, the swimming behavior of sperm. Consists of a heteromeric tetramer surrounding a calcium ion- selective pore. May also contain additional auxiliary subunits.
Identifier: GO:0036128
Synonyms: CATSPER channel; CatSper channel complex
Parent terms: is a voltage-gated calcium channel complex
Aspect: cellular component
Evidence codes: IBA biological aspect of ancestor; IEA electronic annotation; ISS sequence or structural similarity

Genes annotated directly (3):
- CATSPERD (cation channel sperm associated auxiliary subunit delta): part of, IEA; ISS; IBA
- HSPA2 (heat shock protein family A (Hsp70) member 2): part of, ISS
- CATSPER3 (cation channel sperm associated 3): part of, IBA; IEA

Genes annotated directly: part of, IEA (4):
CATSPERG CATSPERH CATSPERZ EFCAB9

Genes annotated directly: part of, IEA; IBA (5):
- CATSPER1 (cation channel sperm associated 1)
- CATSPER2 (cation channel sperm associated 2)
- CATSPER4 (cation channel sperm associated 4)
- CATSPERB (cation channel sperm associated auxiliary subunit beta)
- CATSPERE (catsper channel auxiliary subunit epsilon)
